Organism: Sus scrofa
Source: Gene Ontology annotations
Aspect: biological process
Evidence codes: IEA electronic annotation

Genes annotated directly (1):
- CTNND1 (catenin delta 1): involved in, IEA

GO term: negative regulation of blood vessel branching
Any process that stops, prevents or reduces the frequency, rate or extent of blood vessel branching.
Identifier: GO:1905554
Synonyms: down regulation of branching involved in blood vessel morphogenesis; down regulation of patterning of blood vessels; down-regulation of branching involved in blood vessel morphogenesis; down-regulation of patterning of blood vessels; downregulation of branching involved in blood vessel morphogenesis; downregulation of patterning of blood vessels
Parent terms: is a negative regulation of angiogenesis; is a negative regulation of morphogenesis of an epithelium; is a regulation of blood vessel branching
Regulates: negatively regulates branching involved in blood vessel morphogenesis
